Gene set: protein complex subunit organization (GO:0071822)
Species: Caenorhabditis elegans
Database: WormEnrichr library GO Biological Process GeneRIF
Set type: genes linked to the term through PubMed papers that mention both

Genes (9):
- csn-5 (COP9 signalosome complex subunit 5)
- zen-4 (Kinesin-like protein)
- glh-1 (ATP-dependent RNA helicase glh-1)
- sep-1 (Separin homolog sep-1)
- pph-6 (Serine/threonine-protein phosphatase 6 catalytic subunit)
- cyk-4 (Rac GTPase-activating protein 1)
- kgb-1 (GLH-binding kinase 1)
- snpc-4 (snRNA-activating protein complex subunit 4 homolog)
- rack-1 (Small ribosomal subunit protein RACK1)
